WASHC1 (Homo sapiens): relations recorded in curated interaction databases

WASHC1 interacts with ABI2 (BioGRID) [PMID 32296183]; ABI3 (BioGRID) [PMID 32296183]; ACTA1 (BioGRID) [PMID 33961781]; ACTA2 (BioGRID) [PMID 33961781]; ACTB (BioGRID) [PMID 33961781]; ACTBL2 (BioGRID) [PMID 33961781]; ACTG1 (BioGRID) [PMID 35271311]; ANKRD27 (IntAct) [PMID 20923837]; ATPAF2 (BioGRID) [PMID 32296183]; BAG1 (BioGRID) [PMID 34428256]; BECN1 (IntAct/BioGRID) [PMID 23974797, 24980959]; BLOC1S2 (BioGRID) [PMID 23974797]; C14orf119 (BioGRID) [PMID 32296183]; C1orf216 (BioGRID) [PMID 32296183]; CAPZB (BioGRID) [PMID 35271311]; CCDC93 (BioGRID) [PMID 35271311]; CDR2L (BioGRID) [PMID 32296183]; CEP128 (IntAct/BioGRID) [PMID 26638075]; CEP152 (IntAct/BioGRID) [PMID 26638075]; CEP55 (BioGRID) [PMID 32296183]; COP1 (BioGRID) [PMID 33961781]; CTTN (IntAct) [PMID 24344185]; EEA1 (BioGRID) [PMID 29891722]; EIF3F (BioGRID) [PMID 32296183]; EXOC1 (IntAct) [PMID 24344185].
WASHC1 interacts with EXOC4 (IntAct) [PMID 24344185]; EXOC8 (IntAct/BioGRID) [PMID 24344185, 32296183]; FHL2 (BioGRID) [PMID 32296183]; FKBP15 (IntAct) [PMID 20923837]; GSPT1 (BioGRID) [PMID 35271311]; GYS1 (BioGRID) [PMID 32296183]; HGS (BioGRID) [PMID 29891722, 32296183]; HMGB2 (BioGRID) [PMID 35271311]; HSBP1 (BioGRID) [PMID 32296183]; HSF2BP (BioGRID) [PMID 32296183]; HSPA1A (BioGRID) [PMID 33961781]; HSPA1B (BioGRID) [PMID 33961781]; HSPA7 (BioGRID) [PMID 33961781]; IFT57 (BioGRID) [PMID 32296183]; KANK2 (BioGRID) [PMID 32296183]; KLC3 (BioGRID) [PMID 32296183]; KLHDC3 (BioGRID) [PMID 33961781]; KRT20 (BioGRID) [PMID 32296183]; KRT26 (BioGRID) [PMID 32296183]; KRT28 (BioGRID) [PMID 32296183]; KRT3 (BioGRID) [PMID 32296183]; KRT75 (BioGRID) [PMID 32296183]; KRT76 (BioGRID) [PMID 32296183]; LIMK1 (BioGRID) [PMID 32296183]; LMO1 (BioGRID) [PMID 32296183].
WASHC1 interacts with LMO2 (BioGRID) [PMID 32296183]; LMO3 (BioGRID) [PMID 32296183]; LMO4 (BioGRID) [PMID 32296183]; MORN4 (BioGRID) [PMID 32296183]; MRFAP1 (BioGRID) [PMID 32296183]; NDC80 (BioGRID) [PMID 32296183]; NUP62CL (BioGRID) [PMID 32296183]; OIP5 (BioGRID) [PMID 32296183]; OSTF1 (BioGRID) [PMID 32296183]; POLR1C (BioGRID) [PMID 32296183]; POTEKP (BioGRID) [PMID 33961781]; PRKAA2 (BioGRID) [PMID 32296183]; PRNP (BioGRID) [PMID 36543142]; RAB7A (BioGRID) [PMID 34432599]; RABGEF1 (BioGRID) [PMID 32296183]; RECQL4 (BioGRID) [PMID 29229926]; RNF2 (BioGRID) [PMID 24980959]; SDCBP (BioGRID) [PMID 32296183]; SMARCD1 (BioGRID) [PMID 32296183]; SNX1 (IntAct) [PMID 20923837]; SNX27 (BioGRID) [PMID 34315543]; SQSTM1 (IntAct) [PMID 23974797]; SRP14 (BioGRID) [PMID 35271311]; SRP9 (BioGRID) [PMID 35271311]; TPM1 (BioGRID) [PMID 32296183].
WASHC1 interacts with TPM3 (BioGRID) [PMID 32296183]; TRIM67 (BioGRID) [PMID 36215168]; TRIM69 (BioGRID) [PMID 32296183]; TSG101 (BioGRID) [PMID 32296183]; TTC19 (BioGRID) [PMID 32296183]; TXLNA (BioGRID) [PMID 32296183]; UBL5 (BioGRID) [PMID 32296183]; USP20 (BioGRID) [PMID 32296183]; VPS26A (BioGRID) [PMID 24819384]; VPS29 (BioGRID) [PMID 35271311]; VPS35 (IntAct/BioGRID) [PMID 24980502, 29893854, 35271311]; WASH3P (BioGRID) [PMID 33961781]; WASH6P (BioGRID) [PMID 33961781]; WASHC2A (BioGRID) [PMID 22939629]; WASHC2C (BioGRID) [PMID 22939629]; WASHC3 (BioGRID) [PMID 32296183]; WASHC4 (BioGRID) [PMID 20923837, 22939629]; WASHC5 (IntAct/BioGRID) [PMID 20923837, 22939629, 28514442]; ZBTB16 (BioGRID) [PMID 32296183].
WASHC1 is in a complex with CAPZA1 (CORUM) [PMID 20498093]; CAPZB (CORUM) [PMID 20498093]; CCDC22 (CORUM) [PMID 25355947]; CCDC93 (CORUM) [PMID 25355947]; COMMD1 (CORUM) [PMID 25355947]; COMMD10 (CORUM) [PMID 25355947]; COMMD2 (CORUM) [PMID 25355947]; COMMD3 (CORUM) [PMID 25355947]; COMMD4 (CORUM) [PMID 25355947]; COMMD5 (CORUM) [PMID 25355947]; COMMD6 (CORUM) [PMID 25355947]; COMMD7 (CORUM) [PMID 25355947]; COMMD8 (CORUM) [PMID 25355947]; COMMD9 (CORUM) [PMID 25355947]; VPS35L (CORUM) [PMID 25355947]; WASHC2A (IntAct) [PMID 14681455, 18159949, 23721880]; WASHC2C (IntAct/CORUM) [PMID 14681455, 18159949, 20498093, 23721880, 25355947]; WASHC3 (IntAct/CORUM) [PMID 14681455, 18159949, 20498093, 23721880]; WASHC4 (IntAct/CORUM) [PMID 14681455, 18159949, 20498093, 23721880]; WASHC5 (IntAct/CORUM) [PMID 14681455, 18159949, 20498093, 23721880].